Organism: Rattus norvegicus
Source: Rat Genome Database Pathway Ontology annotations
Evidence codes: ISO sequence orthology

Genes annotated directly: ISO from SMPDB (5):
Aars2 Pc Aars1 Gpt Agxt

Pathway: pyruvate carboxylase deficiency pathway
An autosomal recessive metabolic disorder resulting from impaired pyruvate metabolism. An absent or decreased activity of pyruvate carboxylase results in an altered pyruvate pathway.
Identifier: PW:0001775
Synonyms: pyruvate carboxylase deficiency disease pathway
Parent terms: is a inborn error of pyruvate metabolism pathway
